GO term: specification of pronephric proximal tubule identity
Species: Xenopus laevis
Database: Gene Ontology annotations
Description: The process in which the proximal tubule of the pronephric nephron acquires its identity.
Identifier: GO:0039004
Parent terms: is a specification of pronephric tubule identity; is a specification of proximal tubule identity; is a proximal/distal pattern formation involved in pronephric nephron development; part of pronephric proximal tubule morphogenesis
Aspect: biological process
Evidence codes: IMP mutant phenotype

Genes annotated directly (1):
- wt1.S (WT1 transcription factor S homeolog): acts upstream of or within, IMP PMID:16818449
